GO term: negative regulation of smooth muscle cell proliferation
Species: Mus musculus
Database: Gene Ontology annotations
Description: Any process that stops, prevents or reduces the rate or extent of smooth muscle cell proliferation.
Identifier: GO:0048662
Synonyms: down regulation of smooth muscle cell proliferation; down-regulation of smooth muscle cell proliferation; downregulation of smooth muscle cell proliferation; negative regulation of SMC proliferation
Parent terms: is a negative regulation of cell population proliferation; is a regulation of smooth muscle cell proliferation
Regulates: negatively regulates smooth muscle cell proliferation
Child terms with annotated genes: negative regulation of vascular associated smooth muscle cell proliferation (31)
Aspect: biological process
Evidence codes: IBA biological aspect of ancestor; IDA direct assay; IEA electronic annotation; IGI genetic interaction; IMP mutant phenotype; ISO sequence orthology; ISS sequence or structural similarity

Genes annotated directly (12):
- Tnfaip3 (tumor necrosis factor, alpha-induced protein 3): involved in, ISS; IEA; ISO
- Mfn2 (mitofusin 2): involved in, ISS; ISO
- Ang (angiogenin, ribonuclease, RNase A family, 5): involved in, ISS; ISO
- Apod (apolipoprotein D): involved in, ISS; IEA; ISO
- Ndrg2 (N-myc downstream regulated gene 2): acts upstream of or within, IDA (negatively regulates smooth muscle cell proliferation) PMID:16520977
- Bmp2 (bone morphogenetic protein 2): involved in, IGI with Pparg (occurs in smooth muscle cell of the pulmonary artery) PMID:18382765; IEA; ISO
- Ptgir (prostaglandin I receptor (IP)): involved in, IMP (occurs in pulmonary artery) PMID:20622039; IBA; IEA; ISO
- Pparg (peroxisome proliferator activated receptor gamma): acts upstream of, IGI with Bmp2 (occurs in smooth muscle cell of the pulmonary artery) PMID:18382765; IDA (part of wound healing involved in inflammatory response; occurs in carotid artery segment; occurs in vascular associated smooth muscle cell) PMID:21880694; IMP (occurs in thoracic aorta; occurs in vascular associated smooth muscle cell; part of cellular response to platelet-derived growth factor stimulus) PMID:21880694; ISO | involved in, IEA
- Apoe (apolipoprotein E): acts upstream of, IGI with Bmp2 (occurs in smooth muscle cell of the pulmonary artery) PMID:18382765
- Ctnnbip1 (catenin beta interacting protein 1): involved in, IMP PMID:17122440
- Ppargc1a (peroxisome proliferative activated receptor, gamma, coactivator 1 alpha): acts upstream of, ISO | involved in, ISO
- Nos3 (nitric oxide synthase 3, endothelial cell): acts upstream of or within, IMP (occurs in cardiac muscle cell; occurs in cardiac muscle tissue) PMID:20554900 | involved in, ISO; IEA

Genes annotated directly: involved in, ISO; IEA (6):
Ace2, Hmox1, Klf4, Npr1, Ppard, Sf1

Genes annotated directly: involved in, ISO (20):
- Ang2 (angiogenin, ribonuclease A family, member 2)
- Ang3 (angiogenin, ribonuclease A family, member 3)
- Ang4 (angiogenin, ribonuclease A family, member 4)
- Ang5 (angiogenin, ribonuclease A family, member 5)
- Ang6 (angiogenin, ribonuclease A family, member 6)
- Cav1 (caveolin 1, caveolae protein)
- Comt (catechol-O-methyltransferase)
- Esr1 (estrogen receptor 1 (alpha))
- Esr2 (estrogen receptor 2 (beta))
- Ifng (interferon gamma)
- Il15 (interleukin 15)
- Ilk (integrin linked kinase)
- Nppb (natriuretic peptide type B)
- Npr3 (natriuretic peptide receptor 3)
- Ogn (osteoglycin)
- Pik3r1 (phosphoinositide-3-kinase regulatory subunit 1)
- Ptgis (prostaglandin I2 (prostacyclin) synthase)
- Trp53 (transformation related protein 53)
- Vip (vasoactive intestinal polypeptide)
- Vipr2 (vasoactive intestinal peptide receptor 2)

Genes annotated directly: involved in, IEA; ISO (8):
Aif1, Bmpr2, Igfbp3, Igfbp5, Il12a, Il12b, Ndrg4, Trib1

Further genes annotated to more specific terms (27):
Adipoq, Apln, Cdkn1a, Cdkn1b, Cnn1, Drd4, Efemp2, Gna12, Gna13, Gper1, Gstp1, Gstp2, Il10, Mef2c, Myocd, Park7, Pdcd4, Prkg1, Pten, Rgs5, Rhoa, S1pr2, Sod2, Tafa5, Tgfb3,
Timp3, Tpm1
